aip
Homo sapiens, Harmonizome dataset GeneRIF Biological Term Annotations

aryl hydrocarbon receptor interacting protein. The protein encoded by this gene is a receptor for aryl hydrocarbons and a ligand-activated transcription factor. The encoded protein is found in the cytoplasm as part of a multiprotein complex, but upon binding of ligand is transported to the nucleus. This protein can regulate the expression of many xenobiotic metabolizing enzymes. Also, the encoded protein can bind specifically to and inhibit the activity of hepatitis B virus. Three transcript variants encoding different isoforms have been found for this gene. [provided by RefSeq, Dec 2014] (NCBI Entrez Gene Database, 9049)

Set type: biological term
Association: gene-biological term associations from literature-supported statements describing functions of genes
Measurement: association by literature curation

Genes (15):
CTLA4, PDE4A, MEN1, AURKAIP1, GSK3B, BIRC5, CYP1A2, HMBS, AIP, PRSS1, HRAS, MLH1, AURKA, CDKN1B, MIR107
